MLLT3 (MLLT3 super elongation complex subunit)
Homo sapiens, ChIP-Atlas target genes

Method: ChIP-seq peaks within 1 kb of the transcription start site, averaged over public experiments; at most 1,000 genes are listed

Genes ranked by mean peak score (1000):
MTRNR2L8, MTRNR2L2, RGPD2, RGPD1, MTRNR2L9, MTRNR2L10, SNX16, MT2A, SLC35E2B, PAXBP1, UBC, CRYBB2, EEF1A1, MAP3K12, YJU2, EIF4A1, ELMOD1, IER3, FLOT1, ZMYM3, CMSS1, KCNIP4, DUSP1, NPAS4, CWC25,
MT1X, DDIT4, PLA2G7, SSNA1, ANAPC2, HNRNPU, BOD1, MTRNR2L1, RHOC, PTMA, CPLX2, SIK1B, SIK1, BAIAP2L2, LDB2, MDGA1, XKR7, CYSLTR2, ACTB, PPIA, INTS5, KRT17, TAL1, SPDYE14, SPDYE10,
MMP14, NOC4L, DDX51, HMGA2, NFKBIA, MBNL1, TBL3, ERAP1, SLC38A2, SSU72, CELSR3, HTR5A, SOD2, SERPINE1, SQSTM1, KLF6, ZNF462, TRA2B, H1-4, FANCD2, KRTAP9-6, BCL9, PPP4R3A, JUNB, RBM42,
PPP2R3B, SRSF2, MFSD11, TRIAP1, H1-2, CEBPB, TNRC6A, RHOBTB2, COL6A1, H4C15, H4C14, H2BC21, H2AC20, CDKN1A, MYH9, MCL1, CABIN1, UBAP2L, LTAP1, H1-3, MRPS18B, MECOM, TUBB, JMJD1C, H2AC19,
H2AC18, H4C11, EIF4A2, S100A2, IRF2BP2, NUP153, EIF1, HSP90AB1, SHOX2, H3-3B, RPL5, JUND, STX6, LDHA, ADPGK, PHF7, BAP1, H2BC5, GPAM, PIM3, RAPGEF2, L1CAM, EIF5A, PPIL4, PTP4A1,
BRAF, PABPC1, RPS3A, MT1E, SLC3A2, INTS6, RIMOC1, RCC1, ARIH1, CEACAM4, SLC35E1, SLITRK3, CSAG3, DNAJA1, APTX, RICTOR, MORF4L1, YWHAZ, PRDM6, GNB1, IER5, BAZ2B, H4C12, H2AC21, TMSB4X,
POMZP3, CASC3, NOTCH1, CEBPD, NRIP1, LYNX1-SLURP2, LYNX1, SFPQ, FASN, ELAVL2, RPL26, MAT2A, MATR3, HNRNPH1, CCN2, HNRNPA2B1, SLC20A1, HECW2, EGFR, CCDC66, SLC16A3, AJUBA, TMSB4Y, ADM, RPL13A,
NFKBIZ, ELAPOR1, CFAP276, IER5L, FTH1, B3GNT5, PHYH, CD74, PBLD, NPM1, ITGA3, HNRNPH3, ATXN1L, H2AC6, ETS2, ATF4, HNRNPC, CTDP1, MRM3, HOXC8, GLOD4, SLC35E2A, JUN, CSNK1A1, ID1,
NAV3, UBE2D3, PHC2, SOX5, PPP1R15A, FAM149B1, ECD, CCNL1, TPT1, TUBA1B, IQSEC3, TIPARP, MYC, MAPK8IP2, RND3, RFX1, ZBTB21, FAM53C, CDC25C, SPATA13, THBS3, MTX1, FN1, FOS, FTL,
IRX2, CACNG2, EIF4G2, EEF2, SENP6, HIF1A, CXCL2, ATXN2L, QRFPR, H3C15, H3C14, SUB1, WTAP, KPTN, TAGLN2, MTRNR2L6, OAZ1, MARCHF7, BRD2, RPLP1, H2BC4, ZFP36L1, AFF4, DYRK1A, AIFM2,
TRMT44, GSTO1, ACOX3, ZNF721, PIGG, TLX2, SNAP25, RPS6KB2, HMGN2, CBX3, HNRNPF, CRTAM, MSL2, BDP1, GAPDH, COL19A1, VEGFC, NR2F2, TYR, ERRFI1, MACROH2A1, GLRA1, DDX3X, RPIA, REEP3,
GABRA2, FLI1, HSP90AA1, RPL10A, CCNI, BHLHE40, LIMD1, SYNCRIP, XPO1, RPS15, RNF166, CTU2, S100A11, SPEN, NFE2L2, DDX5, OR10G9, SLC2A1, SPTLC1, SARAF, ODC1, CIRBP, SDC4, MTA2, H3C13,
CNBP, CHMP4B, LUC7L3, CALM2, EIF4G1, ACSL3, RPS8, RPS6, KRT36, H4C5, FCHSD2, BANK1, ZNF140, KLF7, AMD1, CST9, PCIF1, CCDC86, PFN1, GOLGB1, PNRC1, WHR1, SSBP2, PHLDA3, MRPL55,
DXO, SCRT1, RAPH1, H3C11, SNAI2, ZKSCAN1, TAF1D, SRSF7, PKM, BKGD, BCAR3, ARG2, IGF1R, TRMT61B, DSE, CCDC59, FAT1, TCTA, RHOA, CSNK1D, PIK3R1, TMSB10, FOSL1, NUCKS1, LMBR1,
HAUS5, YTHDF2, CDC42, SDCBP, CSNK1E, PCBP2, RPL35, HNRNPUL2, ARPC5L, ARRDC3, PHLDA1, IPO11, EDF1, SRSF3, PRMT8, DUSP6, RBFOX3, FUS, HAPSTR1, YBX3, RMI1, HNRNPK, DUSP7, ZNF217, TUBA1C,
NUFIP2, HOXB13, CAB39, RACK1, RPL17-C18orf32, RPL17, FKBP5, H3C4, H2BC7, H2AC7, H1-5, EPHA10, ENO1, CTNNB1, MVK, KCNH2, HSPA5, H2BC17, H2AC17, TGIF1, H2BC8, H2AC8, WNK1, SRSF11, B2M,
RPL31, FOXN1, RRP12, F3, SECISBP2, TRPV1, SMU1, H2BC12, H2AC12, OSER1, ELL2, TMEM132B, HK2, USP14, TRIB1, SMOC1, N4BP2, C1D, SRCAP, LOC730183, BTG1, BCL6, WDR53, NOP58, FBXO45,
DHRS12, ZC3H12A, ITPRIP, ITGB1, TSLIG2, GSK3B, ACTN1, VEGFA, RPS2, RBM23, KRT5, BTBD9, RRM1, RPS4X, HTR1F, GADD45B, SFN, MTHFSD, H2BC11, H2AC11, PPP2R2C, NDC80, METTL4, MED25, KCNAB2,
PARP8, TNFRSF12A, KLF9, EIF3A, BZW1, SETD2, RNF145, SLCO2A1, GUCY1A1, VCP, GTPBP6, AASDH, BCLAF1, PRRC2B, CLPB, WT1, KHDRBS1, H2BC14, H2AC14, EMB, RFX3, PMEPA1, JAG1, PTGES3, KCMF1,
HOXA7, H4C1, H3C1, EIF5, ARHGEF28, ANXA2, ZFP91, SRSF6, POLR2J3, LPXN, SOX4, H2BC13, H2AC13, VPS37B, NR1D1, MEF2C, GTF2H3, EIF2B1, C6orf62, AP2B1, UBE2Z, RPS3, ZNF511, TUBGCP2, NDRG1,
ELF1, CDK13, ZFP36, S100A13, NOP9, MCM6, DHRS1, CHTOP, ANP32B, TOB2, TNS4, KLF10, ITGA5, CORO1C, BASP1, ATXN7L3, TNFRSF8, DRC8, MRPL2, KLC4, ZC3H10, RPL41, IQGAP2, CD44, RPL7A,
MGAT4B, MED22, H1-10, CELF2, CCN1, ARAP3, TRPC5, SLC35F3, RTL4, RPS23, ICE1, HSPA9, GPX1, AURKAIP1, ATP6AP1L, ZBTB4, SLC39A10, POLR2A, HNRNPAB, EDEM1, CWF19L1, ATP9B, ZC3H6, SKP1, MAPK1IP1L,
CRACR2A, ZFAND5, TUBB4B, FOSL2, STMN1, KLHL18, KIF9, BPIFC, UGT3A2, TUBA1A, NFKB1, AHI1, LDLR, H4C9, FABP5, ZSCAN18, HMGB2, CRLF2, SKIL, NFYC, DMBX1, PDS5A, TFAM, NPAS3, SFR1,
SLITRK5, HNRNPR, FSCN1, ARHGAP24, TM2D2, TLR2, SPATC1L, MARCHF6, GHITM, FAM227B, ERCC6L2, DTWD1, ADAM9, SRRD, PSG8, NDP, MAGOH, HSPA8, HPS4, CDK6, PAM, CCNG1, ZFP36L2, NUCLEOLIN, NASP,
HOXA9, CFAP20, TNFRSF1A, RPP38, PTPRE, NUP214, RABGAP1L, SP3, RD3, GPR85, CHD4, RUNX2, RHBDD3, RGL2, RFWD3, PF4, INO80D, EWSR1, WDR81, TSPYL4, PXDC1, NECAB2, PEF1, DHX8, SRRM2,
LZTFL1, ERCC1, ARL4A, RPL27A, RNF220, RAP2B, ORMDL3, KIF27, ARF6, ZFAND2A, UBR4, RPLP0, RHEB, MAP3K2, CSPP1, ZNF653, RHOBTB1, LUC7L2, H2BC18, DUSP4, ALDOA, ZNF24, TFAP2A, LAMC2, ZNF207,
IGSF8, EGR1, RPS13, GABRA4, ELK3, EIF4B, CCDC146, S100A6, RPL21, DRAM1, SF1, ATXN7L2, SMG6, PXN, KRT19, COPS8, ZNF667, TMEM117, OXNAD1, ILF2, GPN3, GOLGA6L6, GBA1, FAM216A, DPH3,
CLEC16A, PTBP3, KMT2E, HNRNPD, ZNF426, YAP1, SDR42E2, RB1CC1, SLC60A2, FAM178B, CTSB, SCML4, RPS19, GNAI2, EPC1, RBM12, HNRNPA1, DAZAP2, CPNE1, CBX5, THNSL1, TGIF2-RAB5IF, TGIF2, POLR1F, HECTD1,
H4C4, EPM2A, TDP1, LAMA5, ACTN4, WDR43, TAF4B, EPHX2, PCGF3, PCF11, LNPEP, LARP4B, IPMK, TRIM16L, STK17A, RPL15, PTBP1, NKIRAS1, GOLGA3, FBXO11, ZC3H4, SP1, TANK, SRSF5, MYLIP,
MAML1, CDV3, CANX, PABPC5, L2HGDH, KNTC1, HIPK1, DMAC2L, YWHAQ, TOP1, PPP1R15B, ILF3, HNRNPA3, HERPUD1, H4C8, ZBTB16, TSPAN31, HNRNPUL1, H4C16, DPYSL2, TPR, RPSA, PSEN1, ODR4, GLUL,
BCL7B, ZC3H3, WRAP53, VPS37C, TP53, TBL1XR1, SELENOT, MED31, KCNH7, IPO7, IL12RB2, C17orf100, PRMT2, PLK2, OSMR, NDUFS7, IZUMO2, INO80, SLC39A13, RPL11, REPIN1, MICOS10-NBL1, MICOS10, MCU, DAZAP1,
ADGRG1, SKAP2, RPL6, RPAP3, RHOB, PTPN11, PBXIP1, NR1D2, KDM3B, GAS1, FHL2, FAR2, ZNFX1, ZNF668, ZNF646, SPA17, SOCS2, SIAE, SHOC2, PLXNB2, GCFC2, FAM234A, BBIP1, SLC26A6, PGBD4,
LPIN3, EMC7, SPATA9, SLTM, SIGIRR, SATB1, RHOBTB3, RBBP6, ITGB4, CLN5, CDK11A, ADARB1, SRSF10, LRRC40, H2AC16, ZNF710, WDR6, NAMPT, MAGOHB, KLHL24, CKAP2, CCDC124, ZFAND6, SRSF9, RBM28,
PAK1, OARD1, NFYA, FLT3, DYNLL1, CLTC, NAP1L1, NAA25, LANCL2, DNAAF2, COMMD3-BMI1, COMMD3, ZBTB45, USE1, TUBB6, SF3A1, CHD2, CCDC157, ANXA5, ZBTB2, RPL13, NIPBL, ZC3H12C, TSPYL1, THAP1,
PUF60, PIGO, IL1R2, HNRNPL, H2BC12L, CAPRIN1, ZCCHC9, TSG101, TRPC4AP, TIGD1, SIRT4, SFT2D3, MTHFD2, LOXL3, FRMD6, EIF4E2, DOK1, USP22, RASGEF1B, NSFL1C, SLC75A1, KATNIP, GTF3C1, DDX17, CYCS,
CREBZF, THAP10, S100A10, NOLC1, MFN2, MAP4K5, LRRC49, HNRNPM, ATL1, UCP2, SPHK2, RPL18, NIBAN2, NECTIN1, NCAPH2, LMF2, G3BP2, CEP350, ATP6V0C, ATP2A2, AGPAT4, TSPAN10, TRDMT1, SSH1, SMAD4,
SDHAF2, RLF, RAB11B, PSMD6, NPLOC4, MEPCE, HES4, CPSF7, ANXA2R, TOB1, DYNLT4, SLC39A8, POLDIP3, CFL1, CD59, CCT2, BTBD19, FAM133B, ERO1B, EPHA2, VPS33A, TMX4, SMARCC1, RESF1, RBMX,
PNRC2, PAIP2, ING4, H3C2, ELOB, CFAP298-TCP10L, CFAP298, ACTR2, ZNF367, YEATS4, XPOT, RMDN3, PCNT, MTF1, GUF1, GRSF1, CUL3, C21orf58, SMPD4, POLR3E, MZT2B, HNRNPDL, HARBI1, FAH, EIF3B,
DTWD2, ATG13, YBX1, SEPTIN7, RANBP2, PRXL2C, PGLS, NOXA1, NDUFA10, NAT10, HIPK3, CASP8, TMEM187, TMEM186, TIMM9, SNX25, PMM2, PCNP, PCNA, KIAA0586, HNRNPA0, HCFC1, H4C13, GTF2IRD2B, CFAP97,
YWHAG, WIZ, USP15, SELENOK, RPL10, RBM18, PLEC, MRRF, KDM5B, KAT6A, FOXI3, CLK1, BRI3, AP1G1, STRIP2, RPS15A, RAD23B, PLAGL1, MARVELD3, MAP1LC3B, FBXO31, CD55, RBM25, NIP7, ITGA4
